PMC7450273-mmc2.xlsx-ST12-Unnamed 1 KLF6
Homo sapiens, Enrichr library Rummagene transcription factors

Study: PMC7450273
Set type: gene sets mined from supplementary tables of open-access papers
Resource: https://rummagene.com/

Genes (36):
RGL1, DOCK6, SEPTIN11, RASGEF1A, ENG, TBL1XR1, DRAXIN, RCAN2, RARA, ARNT2, SMG7, ARHGAP45, IPO13, CALCA, CHRNA6, DNASE1L3, SPIDR, SYT8, N4BP2L1, YPEL3, NFIC, ARID3A, LTB4R, TRERF1, PDE4B,
YWHAQ, NHLRC4, CFI, RNF141, SPOCK2, GPR62, MARCHF3, DHCR24, MSMO1, HOXC4, LIMD1
